# 17043639-Table5

Organism: Homo sapiens
Source: Enrichr library GeneSigDB
Set type: gene signatures transcribed from tables of published papers
Resource: https://pubmed.ncbi.nlm.nih.gov/22110038/

Genes (18):
- CTSA (cathepsin A)
- CDK10 (cyclin dependent kinase 10)
- ASB13 (ankyrin repeat and SOCS box containing 13)
- AC004410.1
- NDFIP1 (Nedd4 family interacting protein 1)
- ACOT11 (acyl-CoA thioesterase 11)
- STAT2 (signal transducer and activator of transcription 2)
- FOXJ3 (forkhead box J3)
- BSG (basigin (Ok blood group))
- PFKL (phosphofructokinase, liver type)
- NUCB1 (nucleobindin 1)
- TLE5 (TLE family member 5, transcriptional modulator)
- AC105049.2
- KCNAB1 (potassium voltage-gated channel subfamily A regulatory beta subunit 1)
- BTBD2 (BTB domain containing 2)
- TSPAN7 (tetraspanin 7)
- CITED2 (Cbp/p300 interacting transactivator with ED-rich tail 2)
- ARHGAP33 (Rho GTPase activating protein 33)

Study: PMID:17043639
